microRNA set: NONMMUG040252
Species: Mus musculus
Database: miEAA, NPInter mature

microRNAs (5):
mmu-miR-190a-5p, mmu-miR-376b-3p, mmu-miR-190b-5p, mmu-miR-323-3p, mmu-miR-5129-3p
